# Childhood Burkitt Lymphoma

Organism: Homo sapiens
Source: Harmonizome dataset DisGeNET Gene-Disease Associations
Set type: disease
Association: gene-disease associations curated from genetic association studies
Measurement: genetic association by data aggregation from genome-wide association and other genetic association studies

Genes (421):
ABCC1, ABL1, ABL2, ADCYAP1R1, ADGRE2, ADGRE5, AGO2, AICDA, AKT1, ALOX5, APAF1, APCS, APEX1, APP, ARHGAP24, ARID1A, ARR3, ASPG, ATF2, ATF4, ATM, ATN1, ATP2A3, B2M, BACH2,
BAX, BBC3, BCL2, BCL2A1, BCL2L11, BCL2L2, BCL2L2-PABPN1, BCL6, BCL7A, BCL9, BCR, BDNF, BIRC3, BIRC5, BMAL1, BMI1, BMP6, BRAF, BRD4, BRD8, BTK, C11orf58, C4A, C4B, C4B_2,
CA2, CAD, CALCA, CAMK1, CAPG, CASP3, CASR, CAT, CCL17, CCL20, CCND2, CCND3, CCR2, CD19, CD274, CD28, CD36, CD38, CD40, CD40LG, CD44, CD46, CD47, CD58, CD59,
CD6, CD69, CD79A, CD79B, CD81, CDC25C, CDCA7, CDCA7L, CDK2, CDK4, CDK6, CDKN1A, CDKN1B, CDKN2A, CDKN2B, CENPC, CHAC1, CIB1, CKS1B, CLEC4D, CMA1, COG1, COMMD3-BMI1, CR2, CRYZ,
CSE1L, CSF2, CSF3, CSF3R, CST3, CXADR, CXCL12, CXCL13, CXCR4, DAP, DCLRE1C, DDIT3, DDT, DDX3X, DHRS9, DLC1, DLEC1, DLL1, DNER, DNMT1, DNMT3B, DOK1, DUSP16, DUSP2, DUSP5,
DUT, DYNLL1, E2F4, E2F8, EBI3, EGF, EGFR, ELN, ENO1, ENTPD1, EP300, EPHB2, EPS8, ERN1, ESR2, ETS1, EZH2, FANCB, FANCM, FAS, FAU, FCER2, FCGR3A, FCGR3B, FCRL5,
FGR, FH, FHIT, FLI1, FN1, FOXO1, G6PD, GAPDH, GATA2, GBA1, GDNF, GH1, GLB1, GLI1, GMNN, GNA13, GPER1, GSK3B, HACE1, HDAC7, HDAC9, HERPUD1, HIF1A, HK2, HLA-A,
HMGA1, HNRNPK, HSP90AA1, HSPA5, ICAM1, ID3, ID4, IDH2, IFNA1, IFNA13, IFNG, IGH, IGK, IGL, IL10, IL13, IL13RA2, IL18, IL18R1, IL18RAP, IL1B, IL2, IL21, IL22, IL24,
IL2RA, IL4, IL6, INSR, IRF4, ISG20, ITGAL, ITGB2, JAG1, JAK1, JAK2, JUNB, KAT2A, KIFAP3, KIT, KLF4, KLF6, KLRC4-KLRK1, KLRK1, KMT2A, KMT2D, KRT20, LAMC2, LCN2, LEF1,
LGALS1, LGALS4, LGALS9, LIG4, LMO2, LMO4, LOC101060233, LOC102723407, LOC102724971, LONP1, MAP2K1, MAPK1, MAPK10, MAPK11, MAPK14, MAPK3, MASP2, MAX, MCAT, MCL1, MCM2, MCTS1, MDM2, MDM4, MET,
MGMT, MIB1, MICA, MIF, MIXL1, MKI67, MLLT11, MME, MRGPRF, MS4A1, MSH3, MST1R, MUM1, MYC, MYCN, NAA15, NAAA, NAB2, NAGLU, NBAS, NCAM1, NFATC2, NFKB1, NFKB2, NLK,
NME1, NOL3, NOS1, NOS2, NOTCH1, NOTCH2, NPC1, NPR2, NQO1, NR1I3, NR3C1, NUAK1, NUCLEOLIN, OPN1MW, OPN1MW2, P2RY8, PAX5, PBK, PCBP1, PDK1, PDLIM7, PHGDH, PIGA, PIK3AP1, PIK3CA,
PIK3CB, PIK3CD, PIK3CG, PIM1, PIM3, PINX1, PLCG2, PLIN2, PLK1, PLK2, PLK3, PMAIP1, PPP1R13L, PRDM1, PRKAR1A, PRKCA, PRKCB, PRRT2, PSMA6, PSMB6, PSMB8, PSMG1, PTEN, PTGS2, PTK7,
PTPA, PTPN6, PTPRC, PVR, QPCTL, RAB11A, RAF1, RAG1, RANGAP1, RASA1, RASSF1, RBFOX2, RBL2, RERE, RGS1, RGS13, RHOA, RTEL1, RTL10, RUNX1, SAT1, SCN7A, SDC1, SEC14L2, SEC14L3,
SELP, SENP1, SERPINA9, SETD2, SH2D1A, SIRPA, SIRT4, SKP2, SLC16A1, SLC16A3, SLC16A4, SLC25A20, SLC3A2, SMAD1, SMARCA1, SMARCA4, SMC3, SMUG1, SOAT1, SOX11, SPAG9, SPG7, SRM, STAT3, STAT6,
SYK, TAP1, TAP2, TCF3, TCF7L1, TCL1A, TCL1B, TFAP4, TFE3, TFRC, TGFA, TGFB1, TGFBR2, TIMP1, TLR9, TMEM132D, TNF, TNFRSF13C, TNFRSF6B, TNFRSF8, TNFSF10, TNFSF13B, TNFSF8, TP53, TP73,
TPP2, TRAF3, TRD, TRIM13, TSC1, TSG101, TYK2, TYRO3, UROD, VAV1, VEGFA, VIM, VPREB1, VPREB3, WDR5, XIAP, YY1, ZAP70, ZC3H12D, ZFP36L2, ZNF7

Link: https://www.disgenet.org/browser/0/1/0/C0278879
